Organism: Pseudomonas aeruginosa PAO1
Source: Gene Ontology annotations
Aspect: molecular function
Evidence codes: IEA electronic annotation

Genes annotated directly (1):
- tgt (queuine tRNA-ribosyltransferase): enables, IEA

GO term: tRNA-guanosine(34) queuine transglycosylase activity
Catalysis of the reaction: guanosine34 in tRNA + queuine = guanine + queuosine34 in tRNA.
Identifier: GO:0008479
Synonyms: eTGT; queuine tRNA-ribosyltransferase; queuine(34) transfer ribonucleate ribosyltransferase; tRNA-guanosine(34) queuine transglycosylase
Parent terms: is a pentosyltransferase activity; is a catalytic activity, acting on a tRNA
